GTEx Testis 20-29 vs 60-69
Homo sapiens, Enrichr library GTEx Aging Signatures 2021

Set type: genes differentially expressed between older and younger samples
Resource: https://gtexportal.org/

Up-regulated or higher (250):
LOC100421336, PTCHD4, GAPDHP16, SCARNA5, LINC00460, SNORD33, RAD23BP1, LMO7DN-IT1, IL6, CXCL11, RN7SKP97, CXCL10, OR5T2, GZMK, PTGDR, FAM180B, FASLG, SNORA80D, UBE2Q2P9, LOC100420801, DYNLT5, SLITRK2, FFAR2, HMGB1P17, HBB,
RNU6-762P, SIGLEC6, LOC102724428, CMA1, RN7SL172P, HSD3BP2, NDUFA9P1, NOX3, NUTM2E, MFAP5, LINC01538, RN7SL229P, LINC02898, RN7SL736P, GZMB, LINC01028, LOC100421100, LOC643172, LOC101927476, RPL31P7, HJV, ANKRD44-AS1, ARHGAP44-AS1, F11, BHLHE22,
OR7E2P, MTCO2P16, RPL23P3, HMGB3P15, HAMP, LINC01615, LINC00278, LAX1, LOC441887, RN7SL269P, OR2B11, LRRC19, LINC00989, ANGPTL7, OR9G2P, ZBED2, PRPF19P1, CCL19, HLA-DQA1, ACP5, LOC100420746, PHB1P5, LINC01287, GZMOP, RPL21P65,
LINC01479, SSBL3P, KRT18P26, SH2D1A, DNAJB6P8, DPPA5P2, CTAG1A, LINC01502, NDUFB5P2, BMPR1AP1, RPS6P16, MTND1P36, LOC100132874, PLXDC1, RPS10P24, AOAH, SEPTIN7P10, NPIPA7, LINC02356, LINC00861, RPL19P2, RN7SL751P, DAOA-AS1, LRRC14B, ZBP1,
MROCKI, LINC02227, CTSG, KIR3DL1, KRT18P60, CBLN4, FAM236C, LY9, HBD, CLEC4E, LINC02349, CST7, FCN1, RPS2P23, GH1, GDF15, CCN1, CH25H, LOC100289361, LOC105375166, OR7A10, CCL5, C11orf21, DRD1, CFHR2,
RPL21P23, HLA-DQB1-AS1, SRARP, SNORA73B, MPHOSPH10P3, ACTA2-AS1, RPL5P5, MTCO1P15, RPL34P10, LINC02539, RNU4-69P, KLRF2, P2RY12, MTRF1LP1, GPR174, SLAMF7, BMS1P22, RPS3AP24, OR52N3P, CASP4LP, LAMC1-AS1, OR2A25, HBA1, OR56B1, HSD3B2,
MYCBP2-AS2, TSTD3P, KRT18P24, SRGN, ZBTB20-AS4, SFRP2, KLHDC8A, MTND4P23, BRAFP1, RPL32P1, SNORD46, SNORD21, LOC100129457, CSHL1, EVA1A-AS, LOC730338, RN7SL130P, PBX1-AS1, CPA3, HSPE1P26, RN7SKP273, CXCL14, MEOX1, HTR3D, LOC100422622,
RPS3AP37, RGS13, CNOT4P1, HPN, CD69, TLR7, MFAP4, SNORA27, LINC01264, CXCL13, OR5M11, POU5F1P4, LINC01497, LOC391711, RN7SL552P, HNRNPCP6, HPGDS, LOC100420540, THEMIS, TMEM92-AS1, APCDD1L-DT, AMD1P1, GPR183, TRIM60P14, RPS12P7,
LINC00028, RPL7P12, LOC101928389, LINC01591, OR52H2P, RPS2P3, CGA, SNORD35A, CXCL2, JCHAIN, ARL14, PYHIN1, HBA2, RNU6-1215P, BECN2, GZMH, RPL7L1P9, MYO16-AS1, RN7SL502P, TESPA1, PRF1, RNU6-312P, LMO3, APOBEC3A, IFI44L,
MAS1L, RPL10AP2, RPS26P22, SNORA29, TRIM22, IFI44, LCNL1, RPL31P11, ART4, RPL21P130, BLID, MTCO3P31, EDA2R, LOC101927727, GSTA9P, RN7SL81P, ADH1B, CYTH4, LINC02909, MILR1, FAM133EP, LOC101929586, EGFR-AS1, HCG17, HMGB3P14

Down-regulated or lower (250):
ACRP1 ADAM3A ADAMTS19-AS1 AHCYP5 ALG1L5P ANKRD55 APOBEC4 BANCR BNIP3P3 BNIP3P39 C16orf78 C5orf52 CACNG1 CBX3P8 CCDC148-AS1 CCL23 CCL26 CDX4 CECR3 CHI3L1 CLDN17 CLEC4C CNGB3 CRYGEP CSN3
CST2 CYP2A7 DACT2 DAZ1 DIPK1C DNMT3L DUX4 DUXA E2F3-IT1 EIF3IP1 ELSPBP1 EN1 FAM170B FAM197Y7 FAM216B FAM90A12 FANCD2P2 FCN3 FEV FGF14-AS1 FGFBP1 FGFR3P6 FMO8P FRG2 FRG2LP
FRMD6-AS2 FRZB GAGE12H GAGE12J GATD3 GJD4 GKN1 GLRA1 GML GPR119 GPR151 GPS2P1 GRAMD4P5 H1-5 H2AC16 HEMGN HIGD2AP1 HNRNPA3P11 HNRNPA3P3 HOXB9 HOXD12 HTR1A IL19 IZUMO3 KCNK15
KCNK9 KPLCE KRT33B KRTAP10-12 KRTAP8-1 LCE1C LCE2B LCE2D LECT2 LELP1 LGALS7 LINC00254 LINC00273 LINC00524 LINC00911 LINC01038 LINC01235 LINC01688 LINC01696 LINC01701 LINC01708 LINC01716 LINC01718 LINC01781 LINC01845
LINC01846 LINC01985 LINC02003 LINC02017 LINC02174 LINC02184 LINC02239 LINC02304 LINC02400 LINC02459 LINC02483 LINC02529 LINC02540 LINC02608 LINC02669 LINC02729 LINC02742 LINC02771 LINC02789 LINC02831 LINC02841 LINC02900 LOC100128610 LOC100420166 LOC100507464
LOC101927023 LOC101927310 LOC101927450 LOC101928012 LOC101928253 LOC101930041 LOC102723475 LOC102723536 LOC102723786 LOC102724710 LOC102724934 LOC105370024 LOC105372672 LOC105373757 LOC105375638 LOC340512 LOC442172 LOC643342 LOC644669 LSAMP-AS1 LY86 MAGEA9 MARK2P4 MIR137HG MIR548XHG
MTATP6P26 MTCO1P22 MTCO3P23 MTDHP5 MTND2P20 MTND5P32 MTND6P22 MUC7 MXRA5Y MYF5 MYH1 NDUFA3P6 NKX1-2 OLIG3 OR10H1 OR13C4 OR1E3 OR1M1 OR2L6P OR4C3 OR4C6 OR4N4 OR4V1P OR51S1 OR52H1
OR7E101P OR7E108P OR7E109P OTUD6A PARP4P1 PAX6-AS1 PHKG1P3 PLAC9P1 PPP2R2B-IT1 PRB2 PRB4 PRH2 PRIM2BP PRKG2-AS1 PRLH PRM1 PRM2 PTPRD-AS1 PWP2 RBMY1F REG1B REG3G RGS4 RNU1-88P RNU5E-1
RNU6-250P RNVU1-6 RPL21P18 RPL36AP29 RPL6P4 RPL7P10 RPL7P13 RPL9P14 RPS14P1 RPS14P7 RPS3AP9 RPS4XP3 RPS8P5 RTL3 SERPINA3 SETSIP SIX3 SLC25A39P2 SLC6A19 SLC9B1P5 SLCO1B3 SLURP1 SMARCE1P2 SMR3B SPATA42
SPDYE17 SPMIP9 SUCLA2P2 TAAR2 TAAR3P TAS2R16 TATDN2P1 TBC1D3H TCEAL4P1 TINAG TMEM190 TMEM35A TMPRSS11B TNP1 TNP2 TREH TRIM51CP TTTY5 TUB-AS1 UPK1B USF1P1 WFDC2 WTAPP1 XAGE-4 ZP1
